# cellular response to peptide hormone stimulus (GO:0071375)

Organism: Rattus norvegicus
Source: miEAA, GO Annotations indirect mature

microRNAs (2):
- rno-miR-181d-3p
- rno-miR-34a-5p
